Organism: Homo sapiens
Source: Harmonizome dataset HMDB Metabolites of Enzymes
Set type: metabolite
Association: protein-metabolite associations by manual literature curation
Measurement: association by literature curation

Genes (34):
APOA1, APOA4, APOA5, APOB, APOC3, APOE, CD36, CEL, CES1, CETP, CPT1A, CPT1B, CPT2, DGAT1, DGAT2, LIPA, LIPC, LIPE, LIPF, LIPG, LPL, MGLL, MOGAT1, MOGAT2, MOGAT3,
MTTP, P4HB, PLB1, PNLIP, PNLIPRP1, PNLIPRP2, PNPLA3, PNPLA4, SLC27A1

Gene set: TG(20:3n6/20:0/22:5(7Z,10Z,13Z,16Z,19Z))
Link: http://www.hmdb.ca/metabolites/HMDB53710
